Organism: Danio rerio
Source: FishEnrichr library GO Biological Process GeneRIF Predicted zscore
Set type: genes predicted for the term from their co-expression with genes already linked to it

Genes (104):
- ajuba (ajuba LIM protein)
- drc4 (dynein regulatory complex subunit 4)
- dlx2a (distal-less homeobox 2a)
- cemip2 (cell migration inducing hyaluronidase 2)
- fzd2 (frizzled class receptor 2)
- selenoh (selenoprotein H)
- foxc1b (forkhead box C1b)
- dla (deltaA)
- fzd7a (frizzled class receptor 7a)
- ephb4b (eph receptor B4b)
- her12 (hairy-related 12)
- gbx2 (gastrulation brain homeobox 2)
- nusap1 (nucleolar and spindle associated protein 1)
- col18a1a (collagen type XVIII alpha 1 chain a)
- rps19 (ribosomal protein S19)
- cdc14aa (cell division cycle 14Aa)
- frem1b (Fras1 related extracellular matrix 1b)
- dld (deltaD)
- hapln1a (hyaluronan and proteoglycan link protein 1a)
- gli2a (GLI family zinc finger 2a)
- pitx3 (paired-like homeodomain 3)
- pax9 (paired box 9)
- smo (smoothened, frizzled class receptor)
- wls (Wnt ligand secretion mediator)
- gli1 (GLI family zinc finger 1)
- ehd1b (EH domain containing 1b)
- daw1 (dynein assembly factor with WD repeats 1)
- cdkn1ca (cyclin dependent kinase inhibitor 1Ca)
- canx (calnexin)
- rpl22 (ribosomal protein L22)
- cyp26c1 (cytochrome P450 family 26 subfamily C member 1)
- rab11a (RAB11a, member RAS oncogene family)
- igf2bp1 (insulin like growth factor 2 mRNA binding protein 1)
- sec31a (SEC31 homolog A, COPII coat complex component)
- meis3 (myeloid ecotropic viral integration site 3)
- tp63 (tumor protein p63)
- naca (nascent polypeptide associated complex subunit alpha)
- col1a1b (collagen, type I, alpha 1b)
- her8a (hairy-related 8a)
- creb3l2 (cAMP responsive element binding protein 3 like 2)
- rpl5a (ribosomal protein L5a)
- her2 (hairy-related 2)
- cfl1l (cofilin 1 (non-muscle), like)
- col2a1b (collagen, type II, alpha 1b)
- lum (lumican)
- gli2b (GLI family zinc finger 2b)
- ackr3b (atypical chemokine receptor 3b)
- hoxc9a (homeobox C9a)
- pdgfra (platelet-derived growth factor receptor, alpha polypeptide)
- ccndx (cyclin Dx)
- fgfr2 (fibroblast growth factor receptor 2)
- tfap2a (transcription factor AP-2 alpha)
- cdk1 (cyclin dependent kinase 1)
- col4a5 (collagen type IV alpha 5 chain)
- zbtb16a (zinc finger and BTB domain containing 16a)
- ebf2 (EBF transcription factor 2)
- epha4a (eph receptor A4a)
- plod1a (procollagen-lysine, 2-oxoglutarate 5-dioxygenase 1a)
- rpl36 (ribosomal protein L36)
- olig4 (oligodendrocyte transcription factor 4)
- net1 (neuroepithelial cell transforming 1)
- selenon (selenoprotein N)
- smad1 (SMAD family member 1)
- dlx5a (distal-less homeobox 5a)
- mmp14b (matrix metallopeptidase 14b (membrane-inserted))
- dlx3b (distal-less homeobox 3b)
- rpl22l1 (ribosomal protein L22-like 1)
- cfap53 (cilia and flagella associated protein 53)
- pcdh18b (protocadherin 18b)
- ascl1b (achaete-scute family bHLH transcription factor 1b)
- cdkl1 (cyclin dependent kinase like 1 (CDC2 related kinase))
- atoh1a (atonal bHLH transcription factor 1a)
- col4a6 (collagen, type IV, alpha 6)
- ybx1 (Y box binding protein 1)
- crabp2a (cellular retinoic acid binding protein 2, a)
- adgrg6 (adhesion G protein-coupled receptor G6)
- glrx3 (glutaredoxin 3)
- yap1 (Yes1 associated transcriptional regulator)
- boc (BOC cell adhesion associated, oncogene regulated)
- mmp14a (matrix metallopeptidase 14a (membrane-inserted))
- dbx1b (developing brain homeobox 1b)
- hoxd4a (homeobox D4a)
- isl2a (ISL LIM homeobox 2a)
- wnt5b (wingless-type MMTV integration site family, member 5b)
- notch3 (notch receptor 3)
- sp9 (sp9 transcription factor)
- lamb1a (laminin subunit beta 1a)
- jupa (junction plakoglobin a)
- meox1 (mesenchyme homeobox 1)
- hmcn2 (hemicentin 2)
- bmp2a (bone morphogenetic protein 2a)
- sox5 (SRY-box transcription factor 5)
- hey1 (hes related family bHLH transcription factor with YRPW motif 1)
- nog1 (noggin 1)
- itga8 (integrin subunit alpha 8)
- col1a1a (collagen, type I, alpha 1a)
- serpinh1b (serpin peptidase inhibitor, clade H (heat shock protein 47), member 1b)
- inppl1a (inositol polyphosphate phosphatase like 1a)
- foxj1a (forkhead box J1a)
- cdon (cell adhesion associated, oncogene regulated)
- cav1 (caveolin 1)
- cetn4 (centrin 4)
- ewsr1a (EWS RNA binding protein 1a)
- mdka (midkine a)

Set: olfactory placode formation (GO:0030910)
